microRNA set: voltage-gated monoatomic cation channel activity (GO:0022843)
Species: Homo sapiens
Database: miEAA, GO Annotations indirect mature

microRNAs (19):
hsa-miR-106b-3p, hsa-miR-106b-5p, hsa-miR-1224-3p, hsa-miR-17-5p, hsa-miR-21-5p, hsa-miR-26b-5p, hsa-miR-30a-3p, hsa-miR-30d-3p, hsa-miR-30e-3p, hsa-miR-335-3p, hsa-miR-4286, hsa-miR-4662a-5p, hsa-miR-541-3p, hsa-miR-5587-3p, hsa-miR-605-5p, hsa-miR-6815-3p, hsa-miR-6840-5p, hsa-miR-892b, hsa-miR-93-5p
